GO term: galactose metabolic process
Species: Aspergillus nidulans FGSC A4
Database: Gene Ontology annotations
Description: The chemical reactions and pathways involving galactose, the aldohexose galacto-hexose. D-galactose is widely distributed in combined form in plants, animals and microorganisms as a constituent of oligo- and polysaccharides; it also occurs in galactolipids and as its glucoside in lactose and melibiose.
Identifier: GO:0006012
Synonyms: galactose metabolism
Parent terms: is a hexose metabolic process
Child terms with annotated genes: galactose catabolic process (8)
Aspect: biological process
Evidence codes: IBA biological aspect of ancestor; IEA electronic annotation; IMP mutant phenotype

Genes annotated directly (6):
- ANIA_01349 (putative R3H domain protein): involved in, IBA
- ANIA_02951 (NAD-dependent epimerase/dehydratase family protein): involved in, IEA
- ANIA_03112 (protein ugmA): acts upstream of or within, IMP PMID:20211750
- ANIA_04727 (bifunctional UDP-glucose 4-epimerase/aldose 1-epimerase ugeA): involved in, IEA | acts upstream of or within, IMP PMID:20211750
- ANIA_04957 (galactokinase galE): involved in, IBA; IEA
- ANIA_06182 (UDP-glucose:hexose-1-phosphate uridylyltransferase): involved in, IEA

Further genes annotated to more specific terms (6):
ANIA_10550, ANIA_00194, ANIA_03184, lacA, ANIA_03432, lacB
